Transcription factor: FGFR1 (fibroblast growth factor receptor 1) (part 3 of 3)
Species: Homo sapiens
Database: TFLink, small- and large-scale evidence

Targets, continued:
PDIK1L, ZKSCAN2, RCAN1, CPOX, FADS1, ADCY6, PCSK4, CSNK1D, RPL27, APOBEC3B, ZNF577, PNMT, SOS1, PRIMA1, FRAT1, GABBR1, TVP23C, SMO, CHMP1A, KLF16, CRADD, OLFM3, ANKRD35, SCFD1, PRPF4,
CNGA1, COX10, SELENOF, USP39, CCDC186, SELENOO, KLC4, PIAS4, MCOLN2, APLP1, TMBIM6, DMAC2L, BCLAF1, IFT70A, PPWD1, ARL14EP, SART1, TMEM69, RARG, DDX27, TTC38, FBXO25, CASP9, FRMD6, ZNF283,
SH3TC1, PKIG, TMEM106B, HMGB3, PIEZO1, CPM, ZFP69B, MPG, TPK1, EPG5, MYRFL, IST1, C6orf89, TMC7, ACTR8, TSLIG1, NEK6, CNST, ABCC4, GALNT11, TRIQK, LZTR1, EIF2AK3, USP42, PRMT6,
GYG2, RPAP2, RUNDC3B, MCPH1, PABPC4, HSP90AA1, PNPLA7, ELAC1, RAD52, GRIN2B, INO80, NNT, VWA3B, H2AC21, NIT1, CACNA1A, AREL1, AP2M1, TSPAN18, PARP10, SMIM10L2B, DOK5, MRPS22, TJP1, HAUS8,
TLCD1, PIN4, TAF12, TESK2, CD46, PALB2, HMGB1, PLCD1, ZNF646, IQGAP2, CD59, MFHAS1, TPRG1L, SCOC, DDAH1, DUSP18, DERL2, STIP1, RESF1, TMEFF1, ADAMTS15, YIF1A, C2CD5, INSIG2, BIRC7,
ZBTB7A, CUL3, ELOVL1, SYNPO, GLB1, KATNBL1, COA7, ORMDL1, RLIM, NRSN2, STPG1, MRPL38, TTC19, LARGE1, KATNAL2, IMPACT, MTA3, GPC4, RNF144A, ZNF765, CHURC1, KCNAB2, ERMARD, ATP6V1E2, STK32C,
PRTG, MOGS, SMIM30, MCL1, TP53I13, ATOH1, SKIDA1, HIPK3, ETHE1, COLGALT1, NPW, TBL1X, MTF1, FBXO3, BROX, FAM76A, ZFAND2B, FEN1, CTTNBP2NL, CASKIN1, CNBD2, ADAMTS20, CHTF8, THAP8, NPTN,
PACS1, MECR, DRAXIN, GTF2A1, IGSF8, ERGIC1, PACS2, RNF19A, SDE2, FUBP3, ATP1B3, CA13, IQCC, MFSD2A, SUZ12, MED30, GLRX2, KIN, NEK4, GNAQ, LAMTOR4, DIS3, ZSWIM2, SETD9, MYBL2,
DDR1, DYNC1LI2, YIPF6, WWP2, KCNH3, MSH3, LIG1, CCDC184, SLC35A5, HYKK, DDX51, PRELID1, PIAS2, NSUN3, PLXNA2, CCDC7, SLBP, MTCL3, VPS13C, PAK1IP1, MRPL36, MTMR14, SPINDOC, PRDM2, EFNA3,
SNRPB, ATP6V0B, MRPL28, SEMA4G, GTPBP3, SCX, OCRL, STIM2, RAD51C, EIF3F, IRF2BPL, PTPN21, BPNT2, HDGFL3, KCNN1, ZNF598, ATP2B1, MRPL9, RAB4A, UTP23, PIK3R2, ESAM, TXN2, SYVN1, MANBA,
DAPK1, SH2D5, DCP2, ZNF140, C19orf44, RSL1D1, OLA1, SLC61A1, RIMKLA, KAZALD1, IFI27L1, MAN1A2, WDR25, DTWD2, TUBGCP5, GUSB, MPV17, NUF2, SMIM5, NDUFC1, STK10, CLASP1, SINHCAF, TSG101, DBI,
BIVM, NOXA1, MRO, CHKA, NUDT2, RNF111, GPR37, RPAIN, NSFL1C, MOXD1, NEMP2, ACTR3, QKI, ZNRD2, NLE1, GARS1, GPC1, RANBP10, MADCAM1, ZNF780B, CEL, ERCC2, RFX4, CMC4, HIGD2B,
SRSF2, CALCOCO2, ELP1, PGBD5, ESRRA, RAB11A, DRC8, OAZ1, EIF2B1, PCBP1, TSPAN15, AGO4, LPP, ST6GALNAC3, WDR1, ZNF430, HNF4G, RPS27L, NIPBL, COPS6, FANCM, KATNB1, DCAF15, CNTD1, KLHL26,
MTRF1L, RPL19, KANK1, ATG3, ZNF736, PTMA, ANAPC4, PSMC3IP, CLK2, DCTN6, ORC6, CDH23, SRSF8, VSIG8, ATF3, PSMA3, TCF7L2, CAPZB, ATG12, FZD8, PPP6C, DCP1B, GNG4, SLC43A2, IQUB,
NCR3LG1, FLII, CFAP410, KDM4A, SECISBP2L, RGS14, TRAPPC1, ATF7-NPFF, NDUFB1, KLHL29, SNRNP35, TBC1D16, HOMER1, ITPKA, PDHA1, GLA, ZNF17, MAP3K12, ZNF573, INIP, DCLRE1B, LYSMD3, TP53, DKC1, DEDD2,
SLC6A1, SPON1, MORF4L1, ZNF502, CALCOCO1, VPS11, SRP14, IER3, SCYL1, NAT16, SYS1, ATP6V1G1, SSBP1, SAMD15, MTHFS, FBXW7, MRPL51, TMEM91, CXXC1, TYW1, ZNF621, RGS5, IPO4, MARCHF4, HECW2,
NFS1, NCALD, YIPF1, TRIM61, MRPL47, CDK4, ZNF324, SHANK2, RAB39A, NMNAT1, ASXL3, AGL, DDX42, IFT88, OS9, SRPRA, ITSN1, ARL5B, POLD3, UBE2E2, POLR2C, TOPBP1, CCDC178, PRRC2B, CSRNP1,
SNRK, VMA21, METAP1, RAD23B, SAMD11, FOSB, TZMP1, EDA, TMEFF2, A1BG, SNX25, NR3C2, TIMP2, VGLL3, PAFAH1B3, ZNF594, ARHGAP32, CFAP46, YIPF7, OGFRL1, RASSF5, SNRNP25, LIN9, USF2, UBTD2,
CBX6, ZBED8L, PPP2CA, MAVS, MALT1, KLC2, CHCHD2, EMG1, ZNF675, GCA, DYNC2I2, TBC1D25, HNRNPLL, UTP15, RAB4B, PIP4P1, LIMCH1, MSANTD2, RPS8, SHLD2, DDX39A, KPNA6, TRAF7, UBE2R2, IRAK2,
POLI, YY1, XPR1, SLC35A1, NGDN, NOSIP, LAMTOR3, GRAMD1A, RNF149, TMEM25, TCF3, SLC15A4, PPARGC1B, PSD, ATRIP, FXN, AUNIP, NIM1K, TRMT1, DLL4, CFL1, JMJD4, PPP2R5D, XPO1, ZNF367,
ZBTB42, AMDHD1, PLCL1, PELI2, ZNF845, SMAP2, LRRCC1, UBE2E3, ECI1, TMEM39A, GPN2, CRLS1, GMNN, TNFSF12, TECR, JPH1, RPS2, UTP14A, DNAJB5, CHSY3, FAM78B, RAP1GDS1, MKNK2, FASTKD1, NOPCHAP1,
DESI2, GNG7, UBXN1, EBAG9, MAP2K2, BCAS2, ZNF778, MXD1, PAX3, CHAMP1, PRRC2A, NIPA1, NAAA, ADAMTS3, PALD1, NSUN4, MRPL2, LRGUK, AMER3, KCNK2, ARF6, FBXW5, TRAF3, EBF2, KATNA1,
GPS1, DCPH1, FBXO45, IP6K1, CHST9, SLC25A11, C22orf23, SHTN1, LY75, TTLL9, VSIR, RPL10A, ZNF48, WDR27, C15orf40, TRAPPC9, HPS4, CBFA2T2, CDON, GMFB, MIMS2, NAE1, EIF5, SEMA4A, ARHGAP20,
FAM221A, LPXN, SLC26A6, ANKRD45, ZFYVE28, HSD11B1L, RINT1, SMARCC1, RBP1, SMUG1, SAAL1, WDR35, MSI1, ITPR2, SPSB1, PDLIM3, ASS1, C11orf86, MYO1F, ZNF586, MCM4, MTFR1, RIC3, CHN2, CDK7,
COG1, BNIP2, ZBTB46, NADK, CHAF1A, OGDHL, HOOK3, PSTK, ACHE, INTS9, ALG11, NFE2L1, RSRC1, SLC16A1, C4orf36, HDAC2, GHDC, MAP3K4, CPNE1, KLLN, RNPEP, TTL, EFCAB13, NECAP2, GPR155,
PFKP, BHLHE23, ZKSCAN5, MAP2K3, ANKS6, HNRNPH3, PRDM11, ABHD3, ADSS1, E2F7, TTBK1, PDXDC1, PLIN2, BAG5, TBCK, FBXW2, NHERF1, SPPL3, CCND3, EIF3K, GYG1, HMGA1, MBLAC2, HSPA12A, SCAMP1,
MPV17L2, ZNF561, TAF7, FKBP14, MIER3, DMC1, ZZEF1, RPS19, NCAPD2, PRELID3B, FLNC, SHPK, DGKE, ASB6, LRRC7, KNDC1, TRIM2, ZNF14, IRF7, ARL15, COX18, RPL6, UBR3, FBXW11, TTLL6,
PSMB6, ETFRF1, MDH2, SPATA7, PCSK2, EEIG2, STARD7, MRPL57, UBXN2B, ACTL6A, LRRC3, BRI3, NBPF1, DLG5, FGFR2, WNK1, CPAMD8, OSBPL5, C11orf68, CFAP74, CISD3, MTCH2, ZNF529, SYDE2, TJAP1,
PLOD1, USP38, KIF18A, CD81, ZNF587, SPATS2L, HOXD1, COG8, TUBA8, IDS, NUTF2, HR, IRX2, HSD17B4, TNS2, ADAMTS2, ZNF335, DALRD3, YAF2, TAB1, TBX2, YIPF3, MMGT1, ACTN3, CAP1,
CERT1, GAB2, ZNF532, ADCY3, MEIS1, RRS1, SF3A3, C6orf136, ZNF527, TRIT1, SORCS2, MAGED2, ANO8, CHCHD1, DYNLRB1, ZFAND3, HDAC7, METTL2B, VTA1, KIF5A, SKIC8, CENPU, ZNF784, CXADR, DPH2,
TMEM242, SNRPC, SPATA2, EML3, RBM3, PXDC1, MARVELD1, GTF2H3, SERTAD2, AMN, SARS1, DHX58, BANP, GID8, FRAT2, PGRMC2, NXNL2, ADGRB2, VPS35, TSNAX, CELF2, EPHX1, NTN3, ISCA2, WDR62,
EHBP1L1, BBS10, BIRC2, FIZ1, RNPC3, SAT2, DHX35, SPDL1, TXNDC9, PDCD4, LRRK2, MRFAP1L1, ATG2A, NOA1, TNRC18, ZNF142, LSM2, TMEM18, FBN3, VAMP2, TSPAN5, SETD1B, ZBTB38, BCL9L, B9D2,
IDH3G, FAM181A, AHCYL2, AARS2, PIERCE2, RAVER1, WDR7, CEP164, PKIB, VPS4A, INTS2, PEF1, IFT38, TP53I3, ROM1, NRG2, CRTC3, SZRD1, NDUFA12, PDHB, TTC9C, ZNF391, EEPD1, PIK3IP1, CDCA7L,
RTKN2, SLC38A1, C11orf96, SCNM1, BAX, XRN2, HOMER2, KCNG1, AHDC1, RAB21, UPK3BL1, RNF152, PRPSAP2, NAT10, ATG13, SPPL2A, ZNF260, WAC, PPP1R3C, DYRK4, XKR4, ARHGEF12, ACP2, EFNA1, ITPRIPL2,
CEP295, MSRA, ALKBH2, TRPM4, DCUN1D5, TRIAP1, CMIP, RPS6KC1, TAP2, FAM110A, RFNG, POLR3B, BLOC1S6, ZNF835, MORN1, SS18L2, FZD3, BORCS5, ABHD4, TMLHE, MIEF2, ELMO2, STIMATE, MARK2, MYLIP,
RPL36A-HNRNPH2, ABCB6, BRD1, COX14, HBP1, DPY30, ARHGAP5, DDX41, CCSAP, ARL6IP6, ETS2, LRRFIP2, ATP11B, LRBA, IDH3B, RNF25, ROBO3, RAB5C, TRAPPC2, UBA6, TCF25, AP4E1, BRMS1L, APEX1, POMGNT1,
PTPRG, ZFP82, PIK3CA, STX1B, SPIN1, NCDN, LIN7A, OSTC, MRPS5, ARHGAP42, UXS1, CTDP1, DPH5, NYAP1, ITM2C, WNK3, HIC1, XPNPEP1, COMMD1, CRYZL1, CPSF7, PFN4, SLC39A1, WDR33, EIF3H,
FBXO5, ANKMY2, SMIM14, ZNF345, BLTP3A, ANAPC7, SCRN1, PKD1, LMLN, PLPP1, SUPT7L, DGAT1, CNOT2, EEF1AKMT3, THAP10, DIRAS1, MED4, BSX, CRIPT, LMO1, GFRA1, CAPN7, DENND4C, IL10RB, CTNS,
ANKFY1, NUFIP2, ID2, GEM, FBXO33, HILPDA, PCYOX1L, ACTR1A, ST6GALNAC6, NT5C2, SANBR, MAN1B1, ZNF829, KCNN4, RIPOR2, YAP1, NUDT4B, WDR70, DCXR, IFFO1, ZNF207, FAM3A, RPL24, TAF13, TICAM2,
SOD2, PSORS1C1, SPATA13, PRPSAP1, RBM17, SEMA3C, HLF, EGLN1, NOCT, MSRB1, ATG16L2, TMED2, COL2A1, MN1, ROBO2, GPATCH2L, RCAN3, TMEM230, NET1, PPP1R11, RNF14, VPS41, CELF6, ERBB2, VARS1,
HPS5, PDP1, TAF3, ZNF852, GEMIN7, ZNF433, RND3, YRDC, MRPL35, ITGAV, VAMP4, PKP4, PEG10, SLC12A2, PLEKHO2, NIBAN2, SEC13, PGAP4, LDHA, USP2, MRFAP1, EPB41L1, NUDT22, ZSWIM4, SLC10A4,
FAF1, ZNF709, CDK19, SNRPN, GLI2, TCF4, NHLH1, VDAC2, TBC1D2, PTGER1, PLEKHA3, SMARCA1, RNF113A, MICU3, PLEKHG1, TMEM237, ATPAF2, TTK, BMP2K, PROM1, AP5S1, CSNK1A1, SAR1B, CISH, ALG14,
SRP68, DOHH, GTF2H4, HIGD1A, NCKIPSD, TNS1, CLCNKA, SCAP, GANAB, NCAPH2, ASB13, TTC1, CYBC1, ARAP1, DNMT3A, FAM43B, CLN5, ATG16L1, RSPH14, ASH2L, ADAM23, COX8A, PDXP, LYPLA1, B4GALT5,
GPS2, ZNF316, CTDSP2, FIP1L1, TMEM79, ARHGEF4, SLC38A9, ARF5, MPST, DSCC1, DDIAS, HS3ST3B1, RNF24, FARSA, ZNF184, SUN2, ERLIN1, ACAD10, FAM117A, ACOX1, COPG2, SETD2, MED18, INVS, PIP4P2,
ATF6, MYBL1, NEUROD1, TMEM9B, FAM162A, SRR, SERGEF, RAE1, TXN, TNFAIP1, EXD1, BPTF, CACFD1, ZNHIT6, PRPF40A, ESR2, MRPL43, UVSSA, ABCF2, MDP1, PRDX6, ZNF513, ABHD5, SMIM32, TUBB4A,
BCL2L2, ISCU, ZNF655, NAV2, GRID1, NPRL3, ODF2, CTDNEP1, MORN2, ZNF697, ZNHIT3, CSNK2A1, E4F1, MMP23B, TACC3, MARCHF2, BZW2, SH3BGRL2, DNAAF9, TSPAN31, LSAMP, SOX6, GRB10, DOCK7, PRKCA,
DRC1, POFUT3, DKK3, VPS18, BRSK1, CCDC126, MEMO1, PIGP, STK38, SC5D, CTSC, PANX2, ITGAE, ANKRD60, PPP1CC, MKRN3, SERPINE1, SLC25A32, XPO6, EI24, GNAO1, TMEM74, NKAIN1, PIGV, C5orf22,
TBCB, ZSCAN23, DNMT1, SLC29A3, RADX, ESD, MAB21L2, STRAP, ATOH8, WRAP53, ACAD8, MVK, NAA38, SLC35F5, SKI, SUMO1, CARMIL3, EXOC6, RHPN1, LNPEP, RIC8A, ASCC2, CLPTM1, LRCH4, ANXA5,
RABL2B, NME9, ARMC8, BEX4, TXNRD1, TRMT6, MFAP4, TRIM39, RNF4, BCORL1, NELFCD, DHRS13, ZNF611, ENHO, PNMA8A, NUDT5, SMYD4, POGLUT3, TNPO1, SHF, RPA2, MKI67, TMEM167A, WDTC1, XRCC3,
ZNF808, AKT1S1, CHP1, DCTN3, EHD3, PCED1A, EML6, RAB6A, MAPRE1, ZSWIM7, PURG, DPF2, GNAZ, PTPRO, LRCH2, USP31, DCUN1D4, FTSJ1, REXO4, E2F5, LARP1, PHB1, NDUFA7, VMP1, BBS2,
PRSS35, SLC27A5, MAGEF1, NAMPT, EFNA2, SPC24, CCSER2, S100A11, VPS25, ZNF516, GIGYF2, WNT7A, HADHA, MOSPD3, NCAN, PRRC1, CHSY1, UBE2D2, NEIL3, EVI5, RHOBTB3, RPS13, FAM156A, DYRK3, PHF19,
KLHL36, PTPMT1, MED9, SERPINH1, OTUD4, ACBD3, TMEM38A, RBL2, RPL15, PER1, NLGN2, DECR2, MBD6, ANKRD11, PPP2R2A, SLC4A3, KLF11, SHMT1, MIA3, MRPL32, TRMT112, ZNF432, ANKRD16, SCAPER, AIRIM,
MIDEAS, ZSCAN12, KLHL42, PLS1, PMEL, LSM12, MIS18BP1, COQ2, THEM4, RPL18, PBK, AAMDC, MYO19, ANGEL2, EP400, MANSC1, ALG3, MRNIP, DLK1, SIPA1, GIPC1, RMDN3, NPRL2, PRORP, TMEM121B,
TUBGCP3, EPHA4, TRNAU1AP, TSTD3P, ECD, TMEM120A, CD99, PPFIA1, FBRSL1, ZNF230, ZNF197, NPL, FN1, NUP155, TUBB6, CPXM1, NIF3L1, PCDH18, CADM4, SVIP, RHBDD2, CDK6, ISYNA1, ESYT1, PMS2,
JMY, PROS1, TMEM65, ALCAM, PARP2, TTC8, SLC66A3, REXO2, FRA10AC1, LRRC45, ZNF16, RAF1, NSRP1, EML4, ERH, PLEKHM1, TMSB4X, SWI5, VPS26C, ZIC1, PEX19, MYO9A, GPR108, JRK, FAM53C,
GLIS2, EXOSC4, NUP50, PALM2AKAP2, RUNX1T1, ASB1, BICD2, HMBS, CCNY, PDAP1, AFAP1L2, CCNH, CHMP5, ANKRD20A4P, GFRA2, PTPRH, CCNQ, RUSF1, CCDC121, PREX1, SETMAR, NBN, HMOX2, TWSG1, RSAD2,
TAOK2, SMU1, NEMP1, CNOT4, SLC71A1, GFPT2, TET1, ZNF572, MXRA7, TRIR, E2F4, UMPS, CBFA2T3, PCDHGC3, TLCD4, ARHGDIA, STK16, IMMP2L, GLOD4, HNRNPA2B1, KLF15, MYO15A, VAPA, CFAP45, MICU1,
ARID3A, TMED1, PSMD7, PRPF8, BTBD1, DERL1, HRC, COL4A1, POU6F1, NBPF19, SLC35D1, LRP1, WDR83OS, HUS1, C9orf78, WDR77, JPT1, SLC25A6, NDFIP1, SPEG, OTUD6B, CSNK2B, HSPA1L, PFKFB3, BTBD3,
EIF5B, CLDND1, MAST1, NSA2, GCN1, CAP2, COG4, FAM199X, REST, PRDX1, C15orf61, EFEMP2, SEC61B, FAM217B, TSNAX-DISC1, CCNJ, ZNF521, MED25, LIPE, ZNF536, RAB10, ENOX2, RPS6KA1, SRP72, MRPS31,
ZNF511, HPS6, DENND10, CCDC6, LATS2, LENG8, B4GALNT4, FICD, SRBD1, GPR180, AGBL3, TCP1, SNAI3, PMPCB, HTD2, FBRS, MLST8, NUB1, TTC14, PGBD4, YBX1, MAOA, SUV39H1, SLC48A1, SEMA6A,
PCGF5, SLC35A2, BCR, CCDC157, SNX30, ANO10, PPP1CB, ARPP19, CFAP54, WNT9B, GNPDA2, POC1A, RASA4B, ZNF382, SH3BP2, SPIRE1, ZNF619, KIAA2013, ZNF397, PTPN13, ZSCAN10, MBD3L1, URB1, KLHL5, OCIAD1,
MCUR1, COMTD1, APBB1, POFUT2, MIR1915HG, SLC29A1, SETD1A, PJVK, SYNCRIP, PLA2G15, HMOX1, AADAT, GNAT2, SORL1, C1GALT1C1, TSC22D1, PJA1, PROC, SAMD4B, METRNL, ZBTB37, ODAD3, ADGRG2, CLCN7, KDSR,
XPO5, VPS13D, POM121, MTUS1, NR2F6, RPL17, EWSR1, ZNF79, RAD51AP2, NR1H2, TINF2, HM13, ARHGEF25, DDX11, CPD, MFSD8, INSC, SEMA4C, LRRC4, ZNF644, EPS8, MCM3AP, UBA1, EPAS1, SLC16A9,
TARS2, GMFG, SEC23A, PGGHG, ARRDC3, CTNNA1, DENND2A, SLC5A6, PGAP3, XRCC4, TTC7A, GLTP, NDUFAF1, PNPLA8, CDKL5, GPR137B, LPCAT4, NT5C3B, SHANK3, STK11, CCDC92, SPIN4, SLC16A7, CUTA, VWA5B1,
PIGG, ZNF558, NACA, MYCL, NTAQ1, ADAP2, ATXN7, PTGFR, TPP1, AP5B1, WASHC5, TBC1D17, USP36, PKNOX2, CALD1, ZCCHC2, MYO10, MUS81, PDE6B, MCM10, TGFB1I1, DDX55, NDRG1, ZNF134, MISFA,
SYT7, NRL, ZNF599, INTS6, CCDC51, SMAD3, PAK4, PSMD9, MRPL22, GARIN5A, ANP32B, TTC31, PDPR, PLBD2, NFYC, DPH6, EPHB3, SYT3, INPP5A, PSEN2, CD300LG, CCNE1, PRUNE2, ZFTRAF1, ZFP91,
PPP1R1C, SMIM10L2A, AKT3, PTPRB, RASA3, GIN1, RHBDD3, URM1, ALYREF, METTL3, RSAD1, NME4, NOP16, SOCS4, PUF60, CCND1, PRDX4, SIX5, SLC31A1, BCL2L11, KCND3, ACACB, CDH11, CLDN12, RIMOC1,
CBLB, ZNF543, ATXN7L1, RIOK2, CDC26, MTERF4, DIPK2A, PPP2R2D, CPTP, RIPK2, TACO1, MIPEP, MRPL13, PDGFRB, RHOT2, ASPHD2, CDC42BPG, RPUSD1, RPRD1A, CNTROB, TMEM169, DHCR7, GRIA2, GRTP1, DGKA,
RXYLT1, UBE2N, UVRAG, KDM7A, DTX2, DDX5, PSMD14, TMEM151B, LRP10, CCNJL, IRS1, PCDH19, EDNRB, GEMIN6, SCLT1, GAMT, USP19, CRELD1, LMTK1, RAPGEF4, LZTS2, DEPDC1B, PPEF1, FSTL3, DHX40,
RAB8B, BCS1L, GUCY1A2, ASB7, XTBD1, PSEN1, ZDHHC8, SLC8A2, ZNF284, ZNF398, HNRNPA1, GIT2, RGS8, MIB2, STK4, HSF2, ADAM10, UBR7, HAUS4, TBC1D10B, PSMA6, GLO1, ATP23, SUPT16H, TOR1AIP2,
ZC3H10, SCYL2, TTC39B, NACC1, RGMA, APPL1, BIRC6, RNF138, RPAP1, RNF220, NKIRAS1, STON1, FNDC4, TIMM21, ARHGAP4, CLSPN, LMO4, CREB3, FNTB, NEU3, ZBTB4, YIPF2, CAAP1, DMAC2, MBD2,
SREK1, SELENOW, MRPL20, REM2, TUBD1, DDX18, ZBTB2, C1QTNF6, MARCHF7, PDE9A, TMEM128, NR2C2AP, SSBP4, LIAS, NAIF1, PEPD, KAT14, ZNF608, DCLRE1A, YBX2, ORC4, CILK1, N4BP2, BDNF, TUBB4B,
CACNB4, LSG1, TMEM234, SLC30A7, PRCD, CMPK2, PODXL2, GFM1, IPO5, CHRNA1, FITM2, N4BP3, DPP7, IFRD1, PPHLN1, HNRNPUL2-BSCL2, DCUN1D3, SLC25A24, CETN2, HBS1L, ZBTB43, SPAG5, SMURF1, FBXO36, SIX2,
PARS2, CAST, G3BP2, NUP88, NCAM1, DHX38, PNO1, TMEM14C, TMEM185B, TSC22D3, ERMAP, SMURF2, METTL23, GON7, ZNF625, MSH2, DRC3, INO80B, MCUB, SPICE1, ZBTB14, TNK2, PSMD6, RGS12, FBLIM1,
RHBDF1, NPAS1, WDR36, CLK1, IFT22, STOML2, AGBL5, MED12L, TBXAS1, NUDCD2, LPIN3, ZNF555, PCOLCE, TSGA10, EXD3, CLBA1, ARHGEF11, CREBL2, C2orf68, FASTKD5, SFI1, ZNF639, CLK4, IFNAR2, CDK14,
RTN4R, ADRM1, SPNS1, UPF1, CSAD, UIMC1, ACTN2, RAB13, NKX3-2, RTL6, PTK7, SPECC1, SSX2IP, CALCB, SMPD2, SACM1L, CEP112, PCBP4, ENTPD5, ZFP2, PARP8, NRARP, MERTK, GOPC, SENP1,
NIPSNAP3B, CPT2, SCUBE3, RIC1, TAFA5, VPS51, ZNF155, TUBGCP2, PAIP1, CDK5R1, UTP11, RAB2B, ANKRD31, IMP3, MCMBP, GPR21, ZCCHC4, RNF10, CASZ1, CD2BP2, CTNNBIP1, LIMD2, YPEL2, ATP5F1B, GPR173,
AP1S1, CFAP276, FCF1, MYL6B, RAB8A, TMEM218, AP3S2, GLT8D1, ZNF551, SH3GL1, BMPR1A, EEF1E1, PRXL2A, USP17L23, TCF7L1, GPC5, SGO2, C11orf65, SEH1L, ELAVL2, LSM14A, UHRF2, CD24, MNMIP1, KHSRP,
MAPK14, RRP7A, SLC25A30, SS18L1, CCDC88C, ZNF114, HEBP1, FBXO9, HADHB, NUDT7, SLC35B2, EP400P1, MTFR1L, FXYD1, REEP4, EXOG, SRSF9, TRIO, ALMS1, RNF216, BCL2, LRRC23, SH3GLB1, CCDC71, CCT6B,
FAM204A, PDGFA, RHOA, NFKBIL1, NUP93, LRRC41, IMPA2, PRRT2, RETREG3, POR, XKR9, CREB1, AK2, FAM114A1, CDK11B, GABARAP, SRGAP3, PHYHIPL, TIPARP, AGGF1, VPS16, RBM14, TES, NRP1, TGOLN2,
LBH, SEC24B, SLC25A22, C17orf100, HOXA10, GPATCH2, HEATR5A, MYL5, CAPRIN1, WHAMM, FGF13, EPHB2, EBPL, NDUFA9, MEGF6, GSS, ADAMTS1, PAXX, TTC3, G6PC3, PCGF1, CRBN, BRSK2, DZIP1, RPS27,
PARD6G, PDSS1, WEE1, ENTREP3, POLE3, HEATR6, EMC2, EXO1, SEMA5A, POP5, POLH, NDUFA8, P4HTM, GPR6, BABAM2, ARID2, SAT1, ZBTB5, ZHX1-C8orf76, ACD, KIF12, UBR2, ISY1, TMEM98, PYCR1,
GLMN, RAB3C, SIAH2, ST7, TOMM22, SLC12A8, FNDC11, UNC119, ATM, DCTN2, PJA2, RIOK3, POLE, HSPH1, WBP11, GCC2, TCAF1, SLC8B1, SRRD, MAML1, CGNL1, PHLDB2, TBC1D22B, TADA3, GFPT1,
CDK5, THOC5, NAA35, KIF5B, NOX4, CRKL, TSNAXIP1, MTFMT, CENPS, TMEM115, HEY1, HPCA, SPHK2, HOMER3, GOT1, CEP250, LRCH1, TEAD4, TMEM209, MRPS28, ZFP36, MTERF3, CD63, DEGS1, CDH2,
TTC23, COG3, GPX1, USP3, RPL7, DERPC, WDR3, HDAC11, BTD, HERPUD1, UCKL1, TAF9, GPCPD1, RMND1, RB1CC1, ODF2L, MAP3K11, ZNF785, TRAPPC10, BICC1, ZNF669, PIK3C2B, PPM1K, LRP4, CPSF2,
ITGA7, CIRSR, BBC3, IQANK1, RIOK1, HOMEZ, ANGEL1, TMEM97, FHL2, RAD9B, MEF2B, STX10, HSDL2, HMBOX1, STIMATE-MUSTN1, TMEM168, HNRNPM, GPR63, COQ4, MEAF6, BAG4, FBH1, NRSN1, SLC17A7, POLD4,
ZNF317, ZNF687, CTR9, SMG1, ZNF112, STAG2, TRIB1, BCL2L1, HNRNPC, MINK1, PFDN1, KANSL1, AP3M1, ANKRD23, CDKL2, SESN2, CLIP1, TRMT10A, EFHD2, SEL1L, PTH1R, ADGRB3, OBI1, HSD17B8, MTDH,
HMG20B, FSTL1, STYX, AMDHD2, DAPK3, CAMK1D, GPR137C, FBXL2, RTF2, RRN3, CCT5, GTPBP10, PBX1, PLAG1, PPP2R3B, OTX1, ELN, SPOCK3, TSPAN12, SFT2D3, POLR2A, PSME3, GGCX, COPG1, TLCD3A,
LYPLAL1, ABHD18, LRRC27, GUF1, MBTD1, SCRT1, TEP1, PFKFB2, FAM171A2, EPM2AIP1, PHC1, ZNF286B, SHLD1, FBXO41, PDSS2, RMI1, CTNNBL1, SNX8, TBX10, ADD1, PRMT1, H2BC12, SMAD1, OTULIN, NPPC,
MED23, MAP2K6, CX3CL1, MRPL49, PVR, MAGOHB, SPAG7, VCPKMT, MPHOSPH6, ATP5F1A, OSBPL2, JADE1, ZNF410, SRM, MYSM1, CENPX, PITPNA, BCL2L12, CCDC163, SAPCD2, PSMG3, NAT14, SLC2A4RG, AKAP13, BNIP3,
CROT, EMC4, DUSP3, SERF2, GTF2IRD1, CCDC78, ATAD1, VGF, ARPC1A, MRPS16, IGDCC3, DYRK1A, PTPRD, NHLRC2, ELAVL3, GPN1, LPCAT2, CREBBP, SVBP, RGL1, RAB23, ZKSCAN8, NTRK3, SCUBE1, DVL1,
NRBP1, ZNF597, DTNB, INTS3, PHF12, LAMA2, HCRT, ROCK2, ADD2, ZNF143, FAM131C, PLXDC1, SLC25A1, UBE3B, NOB1, STK17B, INTS11, CCDC107, PALM3, EPHX2, SLC41A3, B3GAT1, ZKSCAN4, ABCB7, MCRIP1,
TIMM29, MTCH1, MARCHF8, XRCC6, IL6R, SNX12, SPMIP8, NCKAP5L, CPPED1, RGR, PPP1R9A, ORAI2, MREG, C11orf24, DPAGT1, GDAP1, KRR1, ZFP64, FOXO6, ACSF3, SYTL2, MLH1, GEN1, TAF1A, TCN2,
TMEM126A, PHRF1, SRXN1, LSM11, MNAT1, PPP3R1, CHPT1, ZBTB8A, CAB39, DXO, FBXL5, KLHL27, CTBS, MTMR9, USP24, KCNJ2, TUBGCP6, VIPAS39, PIGB, PPP1R9B, YWHAB, POLR2L, COTL1, MRRF, ZYG11A,
OPRM1, ARV1, PRR36, KCNC3, ZNF710, DNAJC25-GNG10, GREB1L, ATP6V1C1, TRMT10C, UQCC4, RIMS2, EHBP1, CEP104, ABCA3, PEX14, OSCAR, EEF1G, KDM4D, SMARCA2, PRIMPOL, FAM228B, ZNF770, CINP, RFFL, ZNF721,
CCNK, LDAF1, ZNF696, ORC2, TMEM186, ZNF579, APBB2, ZNF12, ZNF610, YME1L1, FOXA3, AMACR, DNAJB2, HSD3B7, TERF2, LUZP1, CDO1, KIAA0232, NEDD4L, CTTNBP2, CEP128, NDE1, ATF6B, SEPTIN3, TRIM16L,
CACNB2, SLC37A2, NR2F2, TAPT1, RUNX2, RPL37, PSENEN, UBFD1, IPMK, ISG20L2, ANAPC5, KIFC2, MAPK8, GALP, PPP1R2, SRCAP, RANBP2, HACL1, GDAP1L1, POLRMT, RBCK1, PRKCQ, CALB1, FAM169A, ZBTB40,
IMPDH2, ATP5F1E, SALL1, FBXL12, WDR6, ATP5MC2, EPS15, ENO1, TOMM7, NDUFAF6, RBBP9, NCOA7, KIRREL2, ZNF746, DUSP5, DSTYK, ZFP14, ZDBF2, CYRIB, HSPA1B, RBM48, STK24, NAPA, PPP2R5B, RALGAPA1,
MRPL3, SGCB, UNC50, PARP3, SF3B3, USP45, PPP2R3C, STIL, ART5, PNRC1, ORC3, UNC5B, GARRE1, CEND1, TMEM45A, CALM1, SEPSECS, ARMC5, JAZF1, ZNRF3, PRDM10, RIPOR1, SKA3, KIRREL1, MZT1,
GXYLT2, ATR, TIGD1, RBM18, FBXO24, UNC5D, CBLN3, SRRM1, NDUFB3, VILL, ILK, ASMTL, PKN1, NUDT6, MAP3K2, DHX32, TSPAN4, NRG3, LATS1, DLL3, C19orf53, ETFBKMT, PEAK1, CTU2, TATDN1,
KMT2B, PGM2L1, PHF21A, ARHGEF19, MYRIP, NCOA4, EXTL3, CUX1, IGF2R, ZNF816, LYRM7, CARM1, RBM24, C19orf25, GLB1L, ATP6V0C, KLHDC4, MRTO4, CCT4, LAPTM4B, IER5L, ACSL3, ARMC1, GCFC2, ADORA1,
TENT2, MFF, RNF166, TXNL4A, CYP4V2, STAG3, BNC2, CERS1, USP7, CKS1B, RAB3IP, TRMT2A, PPP1R18, UNC45A, KIF16B, TMX3, PPIP5K2, POLR2K, FGFR3, TEKT1, PIH1D1, SLAIN2, RAVER2, PLEKHM2, DMTF1,
PAQR8, POGZ, CBR4, STYXL1, UMAD1, MAPK6, NFKB2, LONP2, LPCAT3, IRAK4, PSME4, PHF24, COMMD2, SHC4, WWC2, THAP2, OSGEP, CCDC81, HMCES, TIMM23, ADAMTS7, ADI1, KPNB1, WDSUB1, SRSF3,
SLC18B1, DDX23, DIPK1B, TIGAR, MDM2, MACROH2A2, ZNF347, SS18, CCPG1, C8orf33, KCNQ2, FAM161B, PTGR2, UBQLN4, ZXDC, FCSK, YJU2B, TMSB15B, H2AZ2, ERCC5, LRRC75B, CAV1, DUSP19, USP34, ZNF878,
NATD1, DCUN1D1, SPATA2L, HMGCL, BRMS1, WDR37, MITF, ESRRG, KCP, SLC71A2, ACER2, ARHGAP11B, TSLIG2, RPLP0, ZNF354C, ADAM19, IQGAP3, CWC27, CYSTM1, PRR5-ARHGAP8, PSIP1, YAE1, DYNC1LI1, SLC15A3, ZNF70,
INPP4A, ZNF10, SPTB, CRISPLD2, MCM7, CCDC146, RAD50, PAFAH1B2, IGBP1, CPLANE1, HLTF, GK, CHMP2B, TBPL1, PIGBOS1, SCARB1, HIF1AN, KRT10-AS1, SPOUT1, PYGB, ZNF547, UBAC2, ZDHHC18, LYRM1, BOD1L1,
FIS1, EN2, ABHD6, TBL3, NFAT5, PPM1L, CCNG1, PGAP6, CARS2, HYOU1, VWA5B2, KIF17, CNP, DYNC1I1, ITK, ATXN7L3, ZNF844, BUB1, NODAL, KHDRBS2, DNASE2, PNPLA3, SREBF2, DDIT3, MID1IP1,
MRPL11, TMEM179B, TWF2, ARAP3, SSU72, CRY1, TCF12, IRF3, VPS9D1, ZNF689, DDX19B, C10orf143, CREBRF, RPSA, PHETA1, ZNF724, B3GALT6, ARMCX6, ZBTB35, AVEN, CIAO2B, ANKRD28, LOXL3, TRPM7, PIGO,
PLEKHH1, RRP1, MECP2, ATP5ME, APPBP2, SWT1, KIF13A, PECR, TTYH2, NSUN5, CTSH, RPS10-NUDT3, GAPVD1, ZEB2, LRATD2, KIFBP, UBR4, STAT2, ZNF287, CD82, APOLD1, RABEP2, NELFA, KIFAP3, NOM1,
WDR24, BRD3OS, TMEM178A, ATP1B2, MYMX, FOXRED1, ARMC7, FAM181B, RPS6KA2, NFATC4, SEC24C, CAPZA2, SIPA1L3, EZH2, CCDC39, SGPL1, BAHD1, R3HCC1L, GALE, ATRNL1, DGCR8, GATAD2B, AAAS, ZNF622, ARL6,
RER1, CEP19, RNF121, STAM2, TENT4B, RPS24, TMEM92, NDEL1, TEX9, NPC1, DGAT2, MIDN, AMPD2, TSPAN10, DYRK2, NOP9, EPN1, XKR6, AGAP3, PAG1, STRN3, ZNF451, SLC32A1, MBTPS2, RFC2,
GPM6A, AGA, SLC9A6, IGLV1-51, SP8, PLEKHG2, NME1, GPR85, SPRYD4, CENPM, VCP, NFE2L2, GTF3C6, ABCF3, DGUOK, PSMA2, GVQW3, SLC25A28, N4BP1, CENPC, C2, IFT57, CHCHD10, MSL2, ZZZ3,
CETN3, PGPEP1, TULP4, FMR1, MED8, ERP29, TSR3, AFTPH, SNAP91, NXN, PATL2, ZDHHC4, ERO1A, POLDIP2, BZW1, UBL3, ZNF276, SDHC, SUSD6, GLCE, MAD2L1BP, PPM1J, ALDH7A1, RPL18A, PIH1D2,
PARL, RND1, BLVRA, COPS5, MROH8, PDLIM2, PRRG2, C2CD4C, XRRA1, ATG4A, TPGS1, CMAS, TSEN54, COX5A, TMEM182, RASSF1, JMJD7, SLX4, CYP46A1, HSF1, SEC23B, IGFBP2, SLC68A1, BRD10, RPL14,
WASHC2A, TASOR2, INKA2, TRIP13, SIRT2, DNAJC17, OSMR, ELMOD2, EXOC5, PDLIM7, RASSF3, FTO, AUH, ZFYVE21, GAP43, DPY19L2, ARL16, ATP2B4, CNTNAP1, THADA, NEGR1, UBALD1, LEMD3, IRS2, ZNF394,
FYTTD1, RNF7, STK35, SNAI2, REEP6, UBN2, P3H1, PHKA2, TIGD2, ANKMY1, CDYL, MSRB2, PRKG1, EN1, DLX2, TIPRL, PARP1, ADA2, NUTM1, AFG2B, GBA2, WIPF1, PTPRK, SNRPB2, HJURP,
VPS4B, MGST1, SLF1, ZNF160, ZNF701, SLC3A2, VAMP7, LYPLA2, RCOR1, ZNF205, PANK4, CYB5R5, C2orf15, HAUS3, RNMT, PPP1R16A, ZFAND6, DUSP16, SLC33A1, PARK7, GORASP1, EDF1, CREBZF, ZGPAT, DNAL1,
CLN8, PURB, PRKCE, PRRC2C, ZNF83, WTAP, UBE3A, DLK2, CYB5R1, ALPL, GOLT1B, FJX1, PPP4R3A, KCNIP2, CNPPD1, SUMO2, ATAT1, KLF2, PLCL2, CCM2L, DEAF1, ZBTB48, WIPI2, AURKAIP1, CALU,
TNFAIP3, M6PR, PTHLH, ALKBH1, FANCD2, AFF4, APP, PLAA, CORO2B, AGO1, FLVCR1, ATP7A, TFEB, NINJ1, SNRPD3, BGN, PGAP1, MC5R, TMEM150A, KLHDC8B, HINFP, RBIS, MPRIP, PPP1R3F, FBXL15,
TSN, HEXIM2, UAP1, TDP2, RIF1, SLC2A1, DNAJC2, DNM2, ATP5IF1, EEF2, NFXL1, HPGD, MAPRE3, MTAP, LRATD1, ZDHHC16, SESN3, FBXO34, SFR1, AHR, VSIG10, POLR3GL, HOXA4, TFDP2, ACAP3,
VAX2, CRTC2, ALG10, ZNF84, TBC1D5, AP4B1, RTCB, RPL35A, SOX21, ECE2, DNAJA3, NIPAL1, HIPK2, NMU, CBX3, CRYBG1, FLYWCH2, NKAIN2, YPEL3, RPL41, LIN54, TMEM217, DAB1, ACTR1B, BEND6,
MANEA, BACH2, FAHD2A, PES1, HPCAL1, TSNARE1, SNTG1, KIAA0825, TSC22D4, ZYX, ARF1, LYPD5, RSRC2, PIGL, PTGES3, USP14, MSL3, TFAP2A, CCNF, PPP1R12C, ST3GAL1, ROR1, KYAT3, IARS2, PPIA,
HDAC10, LGALS3BP, C1orf52, SELENOK, JSRP1, SMARCD1, BMI1, CAMK2G, IFT172, UNC5A, UBA5, VPS72, ORC1, SAFB, RBM26, ENC1, ARMCX4, PABPN1, ADAMTSL4, CDC42SE1, ADGRL1, ZNF589, GPI, TC2N, DBNDD2,
FSCN1, STAT6, MST1, CTBP1, ANKRD50, ELMOD1, FPGS, CKAP5, DAXX, SLX4IP, PRRT3, TMEM102, TMEM105, FBXL13, KIFC1, PPFIBP1, DLGAP4, PLEC, APBA2, VPS37C, SLC25A17, SEPTIN6, SYPL1, CASTOR1, PLEKHG5,
BLTP3B, CHKB, BTG1, PPP1R3D, ATP6V1D, SASS6, MLLT10, FBLN7, ZNF846, ANKEF1, ZRSR2, GFOD2, ZNF75D, IFT56, WDR87, PNMA1, NAGK, STRIP1, ABTB3, ITCH, SPIDR, ZNF217, FRMD8, PAQR9, CDK5RAP3,
NADSYN1, PCYT2, ZNF774, ARL5A, NEMF, RPS19BP1, POLR2J2, RGCC, NCBP1, TMSB10, NCOA5, CPSF3, ECE1, SCRN3, RCBTB1, TSPAN3, KBTBD7, HIBADH, FAM171B, THYN1, MTHFSD, PPARD, PRRT1, TREX1, DSCAML1,
SGO1, RNF43, TMEM132B, GCSH, CELSR1, TMSB15A, CDH7, GDPD5, HIP1R, KIAA0586, CLCNKB, PBRM1, CDC42, SQLE, EDEM1, SPHK1, ZNF43, NPEPL1, ARHGEF28, ACTG1, VAMP3, JKAMP, ZIK1, DCTN1, CHD9,
ALAD, POU3F2, PTCH2, SPCS2, ETFA, ZC3H3, ABLIM2, EPC2, SNX6, BAHCC1, PTAR1, ANKRD29, EXOC1, RBM10, ERFE, GRM7, MTHFD1L, MIGA2, NT5DC2, CYB561D2, ELOVL2, HDGFL2, RNASEK, FZD6, EIF4A3,
APLN, NGFR, TLN2, FBXO42, MAGT1, ZNF667, ZNF404, SSB, BAIAP2, USP35, RPA1, POP1, SH3TC2, MTR, CBL, PKM, PIGN, HELB, ARMC3, TVP23B, KRABD4, PRKAG2, DCK, GTF2E2, LDLRAD3,
DTX4, KCTD13, SCP2, NEK9, SEC11C, DNAAF5, RFX3, MXD3, UTP25, GAS2L1, PSMG2, RING1, DZIP3, NDC1, FAHD1, IRF2BP1, TOR1A, OXLD1, AQR, PPP5C, MTG2, YWHAE, ZNF461, PEDS1-UBE2V1, NXT1,
CHCHD6, TMEM120B, MRPL41, LACTB, PYGO1, MYCBP2, INA, PCYT1A, UGP2, SLC44A2, F3, CCDC15, GAD1, DNTTIP2, RPL5, DIP2B, EXOSC10, ARHGEF40, MCRS1, SPRED1, MBTPS1, SNX14, MPC1, HS1BP3, DNAJB1,
PCNX4, TMCC1, MAP4K1, CIAPIN1, SENP7, SLC25A10, PKN2, PAK5, ZFYVE26, ANKRD13C, NOP53, DHRS11, NDUFS2, CDNF, SFXN5, FAM193B, EFCAB5, SCAMP2, ZNF85, CPLX3, CRYZ, NFKBID, CKAP2, NDRG2, MROH5,
CIART, FKBP7, ZNF730, SBF1, IL12RB2, MINDY2, CA12, LDLRAD4, TPCN2, CHD1, PDCD11, ASCL1, STK36, USP4, ZSCAN1, PYURF, MPP2, UCK1, MSX1, RPS27A, VWCE, NUDCD1, COPZ1, RTCA, BRCA2,
THOC3, FBLN1, TMEM164, SNN, SCN8A, DENND6A, UQCRB, LETM1, BMAL2, CCDC136, SLC25A51, SNRPA1, POLR1H, RTN4RL2, NSG2, MAPK11, ULK1, GNB5, SLC17A8, ANKRD9, TRHDE, ZNF267, SEMA6C, MPDZ, JPH4,
TSPAN2, RFX7, ZNF704, NOTCH2, OSGIN2, COMMD8, CTNNA2, PIGU, PKMYT1, PIGQ, ZNF101, LAMA5, DONSON, MAP4K4, EFS, TRPV3, PCTP, PAM, SIDT2, CCNG2, STK25, GNB3, CERKL, WDCP, FKBP4,
CEMIP2, MICOS10, CSK, ZNF331, SMARCD3, GRK4, ZNF320
